GO term: S-shaped body morphogenesis
Species: Canis lupus familiaris
Database: Gene Ontology annotations
Description: The process in which the S-shaped body is generated and organized. The S-shaped body is the successor of the comma-shaped body that contributes to the morphogenesis of the nephron.
Identifier: GO:0072050
Parent terms: is a anatomical structure morphogenesis; part of nephron morphogenesis
Child terms with annotated genes: metanephric S-shaped body morphogenesis (3)
Aspect: biological process
Evidence codes: IEA electronic annotation

Genes annotated directly (2):
- LHX1 (LIM homeobox 1): involved in, IEA
- HES5 (hes family bHLH transcription factor 5): involved in, IEA

Further genes annotated to more specific terms (2):
PKD2, WT1
